# ZBTB11 (zinc finger and BTB domain containing 11)

Organism: Homo sapiens
Source: ChEA3 tissue library, cervix
Content: genes co-expressed with the factor in samples of this tissue

Co-expressed genes (300):
CEP97, UTP15, C3orf52, ZBED6, SNX5, DNA2, ZNF451, XPO4, BAG5, PDS5A, ZNF655, MTX3, KLHL9, MCM8, FANCM, CIP2A, RGPD8, PUS7L, CAND1, RTTN, TEX10, DHX15, PTPDC1, RLIM, DIS3,
ZNF562, GUF1, ZGRF1, RANBP6, DNM1L, LOC102724594, MIS12, DPP8, INTS2, ALG10B, UBA5, IPO5, GFM1, DNAJB7, TPP2, ATAD5, OPA1, HAUS3, TBL1XR1, LRRC58, RMP64, NAA35, CBX5, NCBP1, MTAP,
EXOC8, PPP4R3B, WDR36, RC3H2, SOCS4, SMAD5, KPNA1, ZFAND1, VCPIP1, POLR2D, PURB, SMIM18, SMNDC1, NHLRC2, PANK3, DMXL1, ZBTB6, NUP58, FAR1, AGTPBP1, BRCA2, RP11-575G13.2, PMS2P3, PARPBP, NFXL1,
MPHOSPH9, SCAI, KNL1, BIVM, INVS, ZC3H11A, STPG1, PNPT1P1, ASCC3, MLH3, SRSF1, MRPL42, XPO1, TASOR2, USP37, ZNF460, PSME4, DCAF16, TMPO, PTAR1, ELP1, LRPPRC, TOR1AIP2, CHUK, CACUL1,
ZNF749, UGGT2, RBM15, PHACTR2P1, ANGEL2, MFN1, RALGAPB, S100PBP, HLTF, RP11-1070B7.3, GEN1, PACRGL, VWA8, PLCXD2, EXOSC9, TMED8, NCAPG, GTF3C3, PDCD2, CAPRIN2, CDCA7, CDC7, AC017081.1, AC017081.3, CCP110,
GAPVD1, LARP4, PHLDB2, YTHDC2, ANAPC4, SENP6, SFPQ, PRPF40A, MRE11, FAM76B, RINT1, NUP107, U2SURP, PLK4, BTF3P6, DCUN1D4, RP1-39G22.4, FKTN, MIB1, ZNF121, ZNF644, ETAA1, DHX35, SCO1, PEX13,
USP45, MAK16, ECPAS, ECT2, UBE2FP3, PSMD10P1, DCAF17, GK5, RANBP2, ATL2, ENTPD5, RP11-397P13.6, IL12RB2, SENP5, TENT2, RPEP4, QTRT2, CEP295, UBE2V2P4, NEU3, MON2, KIF14, RP11-761N21.2, SUPT20H, PDE4D,
CDC27, RBM12B, CENATAC, CEP128, FASTKD1, USP24, NUP43, ARGFXP2, ATP13A3, DGKH, VMA21, ZNF587, PPAT, PNPT1, ZMYM2, LTN1, UHRF2, BLOC1S5-TXNDC5, RFC4, AFG2A, GSTCD, NUFIP2, TMX2P1, PPIHP1, NOC3L,
TLL1, RBL1, RP11-110I1.5, FANCB, STIL, ATG12P2, SMARCAD1, TOPBP1, USP34, COG3, CEP57, RGPD6, DDX47, MTIF2, PHIP, DENND4C, PANK2, CARNMT1, U2AF1, LIN7C, ZSCAN30, GRPEL2, ZSCAN12, RBBP4, KIF21A,
DBT, PTCD3, FAM135A, FRYL, SUV39H2, METTL3, THOC1, LARS1, ZNF587B, HNRNPA3P9, POLG2, GCFC2, ZNF714, CENPL, RAB3GAP2, TTI1, DEPDC1, NSD2, APC, PTPN4, ZMYM1, ATR, TAGLN3, SUB1P4, FEM1B,
RP11-474D14.2, ZNF207, IARS1, NUP155, GFPT1, GJC1, SRSF10, RP11-430C7.2, GPAM, SLC25A36, MKLN1, METTL8, FBXW2, RP4-603I14.3, PKN2, SLC39A9, FRA10AC1, SLC25A14P1, NPM1P19, NFE2L3, GTF3C4, ZZZ3, OTUD6B, SLC26A2, NEK4,
PRORP, RP11-337A23.5, CHP2, GATC, ARHGAP5, ZNF721, KNTC1, KLHL11, ZNF791, SENP1, ASCC1, SIKE1, GPSM2, TRMT13, CLHC1, ANKRD31, NTAN1P2, ZNF300, TOP2A, FIGNL1, SKIC3, PPP1R15B, ZNF507, WAPL, IPO11
